Organism: Homo sapiens
Source: miEAA, miRBase Seed family mature

microRNAs (1):
- hsa-miR-4790-5p

microRNA set: UCGCUUU
